Organism: Homo sapiens
Source: Harmonizome dataset CTD Gene-Disease Associations
Set type: disease
Association: gene-disease associations by manual literature curation
Measurement: association by literature curation

Genes (288):
LCA5, RPE65, TNF, CASP3, IL6, BAX, AKT1, IL1B, BCL2, CDKN1A, CAT, CXCL8, BCL2L1, ABCB1, CYP3A4, JUN, CCL2, GSTP1, IL4, TP53, VEGFA, SOD2, EGR1, MAPK1, NR3C1,
PRL, PARP1, CASP8, FAS, MAPK3, FOS, RELA, IFNG, CLU, CYP1A2, EDN1, LEP, TH, NOS2, MT1A, GSTM1, CYCS, TGFB1, HIF1A, CASP9, IL1A, H2AX, HMOX1, SOD1, SLC22A2,
SPP1, CCND1, CASP7, UCP2, CTSD, GSR, ALB, BNIP3, NFKB1, GCLC, SRC, BDNF, MYC, INS, POMC, RRM2, IL10, IGF1, GSK3B, EDNRB, ICAM1, DDIT3, NUPR1, PPARGC1A, GPT,
HSPA5, MAPK8, COL1A1, PPARG, SCD, VCAM1, TAGLN, NFKBIA, GFAP, NES, ATF3, PER1, MTOR, GSTT1, TNFRSF11B, GPX1, EPO, CYP1A1, MKI67, RAC1, GAPDH, CYP2E1, FOSL2, ABCC3, CXCL1,
TLR4, AGT, KRT8, SLC30A1, NPY, CEBPB, NOS3, EGFR, MAOA, ALDH1A1, DUSP1, MMP13, ATP1A1, NQO1, TNFSF10, IGFBP1, HSPB1, ATM, FOXO1, ABCC2, TF, GUCY1B1, CD44, APP, DRD2,
INHBA, PDIA3, FN1, MAPK10, HSPD1, G6PC1, CYP2C9, MPO, RGS2, SLC2A1, CASP6, PPARA, INA, SLC12A1, PLAT, PTGS2, ANXA5, CCNG1, MAP2, CRH, RXRG, IRS1, MT1X, GADD45A, PPP1R1B,
EIF4EBP1, GSTO1, CAMK2A, CRYAB, SNCA, BAG3, MSH2, PRKAA1, HSD17B4, ACO2, BTG2, VLDLR, MAPK9, CCL3, CD14, S100A4, GSTA2, IGF1R, HMGCR, RPS6KB1, HBB, ORM1, SQSTM1, STAT3, EPHX1,
CYP2D6, AIFM1, NR1I2, TNFRSF10B, MAPK14, IL2, MSMO1, MAP1LC3B, GSTA4, REN, NOS1, ACTG2, CEBPA, NFE2L2, FLT1, MT2A, GNAI2, ABCC1, CTSL, OAT, CDK1, BIRC3, BMP4, FDFT1, CYP2C8,
SQLE, PDK4, IGFBP5, ALAS2, CTNNB1, MAP2K1, NGF, S100A11, CASP2, ADIPOR2, CALR, CYP11A1, TNFAIP3, G6PD, APOE, DUSP4, XDH, ITGA5, CYBA, MT-CO3, MAP2K2, KCNH2, GH1, GLRX, CYP3A5,
ANGPTL4, CCNB1, STAR, ANXA1, SIRT3, SERPINB1, MGST1, ABCG2, INSIG1, LPL, CDH1, BRCA1, HSPA1B, GSTA1, FYN, DRD1, CYP2B6, TUBA1A, CXCL10, TRPV2, PLG, CCNE1, CD151, GDNF, PCK1,
F3, TRIB3, LCN2, ATP5F1D, MGMT, CDC42, GSTM3, MT3, NFE2L1, CPT1A, MYH7, DDIT4, TFAP2A, TPI1, MMP3, CSF2, H6PD, CYP26A1, CDC25B, EHHADH, CYP24A1, SHMT2, BHLHE40, MMP9, SRGN,
F2, TYMS, B2M, ITPR1, NAMPT, NRP1, SLC10A1, LOXL1, IGFBP3, HSP90AB1, TDO2, FMO1, HPS1

Gene set: Blindness
Link: http://ctdbase.org/detail.go?type=disease&acc=MESH:D001766
